positive regulation of B cell differentiation
Gallus gallus, Gene Ontology annotations

Any process that activates or increases the frequency, rate or extent of B cell differentiation.

Identifier: GO:0045579
Synonyms: positive regulation of B lymphocyte differentiation; positive regulation of B-cell differentiation; positive regulation of B-lymphocyte differentiation; up regulation of B cell differentiation; up-regulation of B cell differentiation; upregulation of B cell differentiation
Parent terms: is a regulation of B cell differentiation; is a positive regulation of lymphocyte differentiation; is a positive regulation of B cell activation
Regulates: positively regulates B cell differentiation
Aspect: biological process
Evidence codes: IBA biological aspect of ancestor; IEA electronic annotation

Genes annotated directly (4):
- ATP11C (ATPase phospholipid transporting 11C): involved in, IEA
- INPP5D (inositol polyphosphate-5-phosphatase D): involved in, IBA
- NCKAP1L (NCK associated protein 1 like): involved in, IEA
- PCID2 (PCI domain containing 2): involved in, IEA
